Organism: Homo sapiens
Source: miEAA, NPInter precursor

microRNAs (3):
hsa-mir-148a, hsa-mir-148b, hsa-mir-29c

microRNA set: TMEM234
